# RREB1 (ras responsive element binding protein 1)

Organism: Homo sapiens
Source: ChIP-Atlas target genes
Method: ChIP-seq peaks within 5 kb of the transcription start site, averaged over public experiments; at most 1,000 genes are listed

Genes ranked by mean peak score (1000):
UBE2O, AANAT, NPAS4, SYT11, GON4L, FRG2C, RC3H2, MTRNR2L1, CGB2, CGB1, CFAP54, PIN1, NRXN2, DPF1, NCMAP, INSM2, PCYOX1L, XKR7, MTRNR2L2, MSH3, DHFR, NACAD, IQSEC3, HTR5A, DUX4,
RAB39B, PRKCSH, ODAD3, NDRG4, ZNF595, TTBK1, JAM3, LIN28A, IRF9, FAM24A, HTR6, ZBTB39, EXOG, MTRNR2L8, ADISSP, KCNH7, TTC9B, NKX1-1, FRG2, MLANA, AP1S1, PKP4, CCDC148, SLC44A1, NSD2,
MAP3K3, NFKBIL1, DDX39B, ATP6V1G2, MYPOP, AP3S2, SMIM17, BCAS4, ZKSCAN3, IGF2BP3, THAP10, LRRC49, PIKFYVE, GSTA4, CCL16, FAM107B, GXYLT1, CORO2A, KIDINS220, PMPCB, NUDT3, NPHP1, ITGAE, DBN1, ECSIT,
CRYM, RXFP4, COMMD2, TMEM167B, ABHD12B, WASHC2C, SH3YL1, ACP1, FUT5, SPATA24, TBCB, DOCK6, TREX1, STARD6, C18orf54, BICD1, GLRA1, CSTPP1, TBC1D19, SOBP, ZNF791, ZNF490, MDP1, CHMP4A, CELSR3,
SEMA4B, ZNF367, ARL2BP, ZNF286A, LTBP1, CPN1, ITGB3BP, EFCAB7, TUBB1, NDUFS3, KBTBD4, ARHGAP40, SACM1L, PRPSAP2, RAB37, KTI12, COL16A1, SF3A3, SCAND3, CPLX2, ZNF419, SRP54, RNF145, SLC49A3, NUP35,
MYBPC3, EDEM2, EPHA10, DDX19B, ADRA1D, PLS1, MATCAP1, EXOC3L1, LGR4, CHGB, SLC6A12, LOXL4, PCIF1, SLC25A51, FRA10AC1, BNIP1, WRN, PURG, NEU1, STX18, P2RY6, TOR2A, GAN, CFLAR, PARD6A,
ACD, RSPH14, RAB36, PBXIP1, PSMB5, L1CAM, MST1, SIRT5, ABHD12, PCGF2, ZKSCAN2, WDPCP, MDH1, USP18, ILRUN, ZBTB40, XRN2, SF3B6, FAM228B, HSP90AB1, MRPL44, NDUFAF5, ESF1, STX16, FSIP1,
IFT56, ZNF439, SSUH2, RGS3, CCDC86, FYN, KIAA0232, ESYT1, CYB5R4, POLR2D, CEP70, KDM4B, FN3K, PICK1, WNK1, GSTA2, ARHGAP35, TEFM, PPT1, GTF3C3, CNNM3, RTBDN, SLC2A3, IQSEC1, CABP7,
AHCY, BARHL1, EPHX1, ZMPSTE24, DHRS4, RDH13, SUN1, ZSCAN12, RNASE2, SLC45A4, WDR35, IST1, TAT, IFT52, AHSG, WTAP, SYNJ2, SOD2, FKBP5, TLCD4-RWDD3, TLCD4, AP5S1, ZNF843, TMTC3, CEP290,
SST, FZD5, TCAF1, PTAR1, DDX46, RNF113B, TCAF2, SMG7, GRPEL2, SOST, TMEM242, PAH, RBFOX2, CZIB, FBXL16, PLEKHM3, MCUR1, NR5A2, TMEM98, SGCA, RNASE4, ANG, PEX3, ADAT2, RPL37,
ITGAV, CHPF2, ZNRF1, NUF2, FRY, SKIC2, NELFE, FAM194C, UCHL3, COMMD6, SLC6A11, FETUB, BTN2A2, DMAP1, RPS21, SPECC1, IFT38, C16orf90, ITPK1, KATNBL1, UQCC6, PPM1H, PDE11A, DSTYK, LRRC45,
CENPX, CAPN2, ADAM21, SECISBP2L, DGKI, MYO1B, NBR1, C18orf21, LRRC14B, TIGD4, ARFIP1, ABCB1, POT1, GOT2, LTF, GMCL1, OPA1, DDIT4, CBS, CST9, TMEM82, NBPF1, PCTP, LOC112694756, TRAF7,
ANXA2, NAT8, ZMIZ1, MAPK7, B9D1, SPOCD1, RGPD1, ACO1, PLEKHB1, EXOSC6, NDUFAF1, KDM8, ANXA9, TTC5, TTC3, TBCEL-TECTA, TBCEL, MAP7, TBX4, ARL6IP1, ATP5MC2, ALDOB, PLEKHA3, FKBP7, ADGRG3,
ZC3H3, ATP8B2, AQP10, RTN4, RAD50, GDPD5, POGLUT2, BIVM, PRMT5, RALGPS1, DHX40, FABP3, TMCC1, NSMCE1, SLC51B, BTBD16, WASF1, FLRT3, CDC40, ZNF703, ENPP1, PTCHD4, RMDN2, CRB1, SLC24A1,
INTS14, FAM227B, DTWD1, TRIB1, SELENOW, RGL1, ARPC5, STX12, SLC7A5, KRT28, NUBPL, NUP42, CPVL, CHN2, P2RX6, NME1-NME2, NME1, ZNF773, NCOA7, NAP1L1, POLI, LYRM1, DCUN1D3, RCL1, IL18R1,
PREP, ICA1L, GGA1, MBTPS1, TRIM50, LYL1, FKBP6, RAPGEF1, LHFPL5, DAPK3, C3orf86P, AGT, GDAP1L1, SHISA5, MED23, NUP133, PPARD, SH3TC1, DLG4, ACADVL, NHLRC1, BATF, ADNP, RALGAPB, KANSL3,
FER1L5, DNAJC27, USP7, IGFBP1, CCL20, SUFU, SH2D6, RHOBTB2, CPT1A, CPNE5, ACTR1A, NDUFS4, SLC9B2, MRPL21, IGHMBP2, SUPT7L, SLC4A1AP, GNAT2, AMPD2, MTFMT, PCK2, NRL, MAPK8IP2, VAMP5, EEIG1,
EPS8L3, WDR27, SPATA6L, PLPP6, C6orf120, F2, GTF2H2C, UTP14C, SH2B1, APOL2, LRRC59, KIF3B, FUT1, FGF21, LCK, FAM167B, MYOC, RBM45, NQO1, PWP1, TRDMT1, SCN9A, LOC102724265, WDR74, SPDYE14,
SPDYE10, SNAP25, DUSP9, GTF2H2, ANKRD18A, ZDHHC8, REXO4, ADAMTS13, EFHC1, PCSK1N, SLC4A8, USP30, UBR3, SRC, METTL5, C17orf75, TRIM74, TRIM73, HEATR6, CARD16, DPEP2, MPV17, DPY19L4, GPATCH1, SULT1A4,
SULT1A3, CASC3, USP35, KCTD21, ACYP2, ARMC7, AP1G2, TBC1D22A, ESR1, THAP5, SPAG4, RGPD2, NETO2, DNAJB9, ZNF292, NCEH1, POLR1H, KIFC3, DUSP14, GSTP1, EXOC2, CDK5RAP1, HPCA, TRIP4, DDC,
TRAPPC3, STMN3, RTEL1, OGDHL, SERPINA12, MMADHC, METTL9, RHOQ, ATP6V1E2, TMEM218, NRG2, IFFO1, ERGIC1, ERCC6L2, KANSL1, F10, TOP3B, CD160, RHBDF2, TPGS1, POLK, PHRF1, CERT1, BBS1, USPL1,
OAF, NPPA, HMGB1, CEACAM1, LRRC1, ELP1, ABITRAM, TMEM222, GPR35, GGT1, ZFP69B, CCP110, TACO1, WIPI1, TM4SF5, ERLIN2, SLC35B1, PSMB4, RALGAPA1, APC2, KNL1, CA5A, PDE6D, HSD17B11, COPS7B,
TMEM208, FBXL9P, CDC14A, ATP2B2, ARG1, AAR2, ZNF337, DUS2, DDX28, TRAF2, CDK19, AMD1, RNF144A, FCRLA, PDXP, MRPL39, DNAJC25-GNG10, DNAJC25, PIGL, NCOR1, COMMD8, ZFHX2, THTPA, PTDSS2, EIF2D,
CREG1, ERLEC1, ASB3, ABT1, SIGLEC10, GTF2H2C_2, TRPC1, PRAME, OPLAH, DIPK1A, CTNNB1, CREB3L3, NOTCH2NLC, TRMT61B, LZTR1, ORMDL3, SVOP, GPR18, CPNE8, ANKRD1, VLDLR, PLK4, GPC6, TSLIG3B, STK16,
MERTK, GLB1L, ZCCHC3, RIF1, PLEC, ACAD9, CCDC83, ATP6V0E2, ZKSCAN8, WDR48, SCN11A, MED12L, ASNS, RAB17, PARP2, DDX1, CCNL1, BAX, ZSCAN9, APOC3, DNMT3B, CXCL2, SCIMP, DCAF10, MARCHF4,
FBXO21, ZSCAN30, MFF, NRSN2, LDAH, CAMK2A, SLC12A3, SERPINI1, PDCD10, NOC3L, PKD2, PATZ1, NPPB, HSDL2, CENPV, PLCB1, BDP1, ZNHIT3, STMP1, MAN2C1, GNG4, EXD2, E2F6, BCL2L1, ZNF846,
TMX4, SLC47A1, HPCAL1, CCDC88A, CCDC200, ZBTB6, UACA, GCC1, FSCN3, ARF5, CABLES2, MRPL40, HIRA, TPTEP2-CSNK1E, SPRED2, YAE1, TMEM45A, SEMA4A, SSBP1, MRPL10, LRRC46, ALG10B, ZBTB45, PLA2G6, DIXDC1,
MRPS31, GIP, UAP1, SPATA2, PRDM4, RPGRIP1L, FTO, SPATA9, RHOBTB3, NFATC3, HMGN4, DLGAP3, COG2, SPAG16, GRIA2, FST, TFPT, PRPF31, CSAD, STAT3, CNTRL, C5, HTATIP2, ZNF461, DLG5,
SPATA25, NEURL2, DNAJC18, CTSA, TTC13, ODC1, CCAR2, C8orf58, VTN, SRMS, SEPTIN9, SARM1, PSMD3, MBL2, CROT, AMZ2, MVB12A, CYP4F3, CDKN1A, BST2, TRAF3IP2, TATDN3, SPP1, NSL1, RALY,
PLA2G2A, AHCYL1, METTL15, KIF18A, CHST13, SMIM11B, SMIM11, PAFAH2, NTSR2, LMNA, RPS27A, DGAT2, DCAF11, CLHC1, PYGB, CCDC116, VGF, OS9, CCNDBP1, PPFIBP2, ZFAND2B, PRICKLE4, FRS3, MOGAT3, COL23A1,
JMJD1C, DUOXA2, DUOXA1, DUOX2, SVIP, NSMF, MXRA7, C2orf42, FGA, PLA2G15, KCNAB2, CASP7, DYNC1H1, CPPED1, POLR3B, SCMH1, SAXO2, NR1H3, EFL1, ACP2, CTDSP1, RABGGTA, CACNB4, STX2, ABCC11,
INHA, CORO6, ALKBH3, TMEM107, BCAM, SCFD1, SOS1, ZMYND8, PANK2, LAMTOR5, ZNF417, LRRC57, HAUS2, PMVK, INHBE, RPGR, MNAT1, GPN3, FAM216A, SULT1A2, SGK2, NTMT1, BCAR3, UBXN7, TRAF5,
INTS12, GSTCD, FERMT2, TNP2, PELO, ITGA1, DNAJC24, DCDC1, PFDN4, HNRNPLL, FAM217B, FGD4, SERPINA5, SLC1A5, TNRC6A, IFI35, RAB30, MTF2, ETV4, BAIAP2, VPS25, PXDC1, IFIT5, TMEM219, LINC02210-CRHR1,
C2, RNF111, NUDT5, FSD1L, CDC123, RFFL, POLR3E, FAM168A, C2CD5, TRIM46, KRTCAP2, CDK3, PGC, HECTD1, EEF2K, AKTIP, SNAP29, SERPINF1, PI4KA, CCNB1IP1, ZNF23, YWHAB, CGRRF1, URGCP-MRPS24, URGCP,
FITM2, MINPP1, ZSCAN26, CARHSP1, ZNF165, SPA17, SIAE, FUT8, ATP5F1E, ALG1, SNRPB, BORCS7, SLC35A3, FGB, FFAR1, DIP2B, TUFM, SMG8, PRMT2IP, ARHGAP45, SDCBP2, RND1, LPIN3, ISM1, TOMM5,
SEC61A2, ZHX2, ZNF148, RHOJ, PDF, INTS7, HMGCR, GINS1, DTL, ARMC2, CDH15, ADK, AP2S1, ZBTB2, AASDH, PPP1R9B, HUS1, ANGEL2, SLC7A6OS, PRMT7, GCLC, FBLN1, CPB2, CLVS1, H1-10,
BMERB1, ACSS1, RBSN, PPARGC1A, EPRS1, POLD4, TNFSF4, KLHL12, AP1M1, TIGD2, PIK3R3, NEURL3, IPO4, NEDD9, NDUFAF6, ANKRD36C, SLC2A10, JAML, FBXL12, TPD52, SNAP47, NAGK, JMJD4, CSTF1, CDK5RAP3,
AURKA, SLC60A2, MBIP, UBN2, PTPRN2, SLC25A23, CRB3, ZC3H15, CPOX, SLC35E2A, EIF4EBP3, CNOT3, PINK1, FBXO11, DNMT1, CYGB, LPP, KDM6B, GSTO2, ZNF107, RANBP2, CD300LG, ANK1, CBLL1, PPP4C,
ID1, PTPRF, PAAF1, NOTCH2NLA, COA4, RUVBL1, MIGA1, ARID5B, SLC4A9, NOL7, GARIN5A, EMC10, TSEN15, STAR, UNC13D, SYP, FIBP, CTSW, RNPEPL1, ANKMY1, SENP1, S100A16, PFKM, LRRC37A3, H4C12,
CCDC6, SS18, CXXC5, CALD1, ABLIM1, STS, PUDP, OSBPL7, MRPL58, LAMP1, DCPS, KPNB1, FOXA2, SLC37A1, RSPH1, PPP1R3D, SLC29A1, SCPEP1, RBL1, CD24, AQR, VPS52, RPS18, ARHGAP27, NFYC
